symmetrical commissure
Drosophila melanogaster, FlyBase phenotype annotations (phenotypic class, or the anatomical structure affected)

A symmetrical CNS tract that crosses the midline.

Identifier: FBbt:00005103
Parent terms: is a commissure
Child terms with annotated genes: larval anterior commissure (23); larval posterior commissure (24); brain commissure (10); ventral nerve cord commissure (29)

Genes whose perturbation gives this phenotype (88):
- Abl (Abl tyrosine kinase): Abl<1> PMID:9552168; Abl<2> PMID:23720041; Abl<2>; 1 more
- abof (about face): abof<1> PMID:7646885
- AGO1 (Argonaute-1): AGO1<k08121> (germline clone) PMID:11318874
- alpha-Spec (alpha Spectrin): α-Spec<E2-26> PMID:10328928; α-Spec<unspecified> PMID:9895324
- alphaTub67C (alpha-Tubulin at 67C): αTub67C<Tom-3a> (maternal effect) PMID:9490633
- Antp (Antennapedia): Antp<1.D,4.E.A.hs> PMID:9171376; Antp<1,4.A.hs> PMID:9171376; Antp<1,2,3,4.A.hs> PMID:9171376
- aos (argos): aos<hs.PF> (heat sensitive) PMID:9367434; aos<hs.PSa> PMID:9367434
- arm (armadillo): arm<8> PMID:9635189
- Atg1 (Autophagy-related 1): Atg1<EP3348> PMID:18636236
- bac (backwards): bac<1> PMID:7646885
- brk (brinker): brk<F124> PMID:10727857
- bum: bum<unspecified> PMID:17164414
- chs: chs<unspecified> PMID:10328928
- comm (commissureless): comm<1> PMID:12973825; comm<1> PMID:10892742; comm<1> PMID:12221012; 12 more
- csw (corkscrew): csw<5> (germline clone) PMID:8948575
- ctp (cut up): ctp<e73> PMID:8898210
- CycA (Cyclin A): CycA<unspecified> PMID:10328928
- Cyfip (Cytoplasmic FMR1 interacting protein): Cyfip<85.1> PMID:12818175
- dib (disembodied): dib<unspecified> PMID:12676319
- dode (dorsal deviant): dode<1> PMID:7646885
- Dr (Drop): Dr<unspecified> PMID:9272951
- Dscam1 (Down syndrome cell adhesion molecule 1): Dscam1<1> PMID:10892653; Dscam1<05518> PMID:10892653; Dscam1<05518> PMID:18948420
- Dscam3 (Down syndrome cell adhesion molecule 3): Dscam3<c02826> PMID:18948420
- Egfr (Epidermal growth factor receptor): Egfr<unspecified> PMID:10328928; Egfr<JE1> PMID:2226203; Egfr<f1> PMID:1576953
- elav (embryonic lethal abnormal vision): elav<M454> PMID:10328928; elav<5> PMID:17049509; elav<E476> PMID:17049509; 1 more
- en (engrailed): en<C> (embryonic stage) PMID:10069333; en<E> (embryonic stage) PMID:10069333
- ena (enabled): ena<GC7> PMID:7535279; ena<GC3> PMID:7535279; ena<GC1> PMID:7535279; 5 more
- foi (fear-of-intimacy): foi<D3-66> PMID:15464587; foi<O1-41> PMID:15464587; foi<unspecified> PMID:9895324; 2 more
- fra (frazzled): fra<C1-62> PMID:10328928; fra<GA957> PMID:10399919; fra<GA957> PMID:19686588; 1 more
- fzr (fizzy-related): fzr<unspecified> PMID:10328928
- gcm (glial cells missing): gcm<1> (embryonic stage) PMID:7553844; gcm<N7-4> PMID:12618139; gcm<EP1> PMID:27747439
- hb (hunchback): hb<4> PMID:9436984
- Hem (HEM-protein): Hem<unspecified> PMID:9895324; Hem<unspecified> PMID:10328928
- hh (hedgehog): hh<unspecified> PMID:10328928
- InR (Insulin-like receptor): InR<327> PMID:7628438; InR<232> PMID:7628438; InR<31> PMID:7628438; 2 more
- inv (invected): inv<E> (embryonic stage) PMID:10069333
- jing (jing): jing<3> PMID:12015288
- Kr (Kruppel): Kr<1> PMID:9025064
- kub (kubel): kub<unspecified> PMID:10328928
- kuz (kuzbanian): kuz<unspecified> PMID:8917574
- lola (longitudinals lacking): lola<5D2> PMID:8050351; lola<2B13> PMID:8050351
- lute (lute): lute<KG02251> (late embryonic stage) PMID:18855900
- mas (masquerade): mas<x124> PMID:8817456; mas<154> PMID:8817456; mas<xs76> PMID:8817456
- mbc (myoblast city): mbc<4.25> PMID:9808621; mbc<1.63> PMID:9808621
- mid (midline): mid<los1> PMID:7646885
- mira (miranda): mira<L44> PMID:9403694; mira<ZZ176> PMID:9403694; mira<RR127> PMID:9403694
- mmy (mummy): mmy<GA74> (embryonic stage) PMID:16277981; mmy<slm> (embryonic stage) PMID:28634210; mmy<GA760> (embryonic stage) PMID:16277981; 1 more
- moch (mochtegern): moch<unspecified> PMID:10328928
- oc (ocelliless): oc<otd-YH13> (embryonic stage) PMID:1979296; oc<2> (embryonic stage) PMID:1979296; oc<otd-EH630> (embryonic stage) PMID:1979296; 5 more
- pav (pavarotti): pav<unspecified> PMID:10328928
- pel (perle): pel<unspecified> PMID:10328928
- Pen (Pendulin): Pen<D14> PMID:21151903
- phtm (phantom): phtm<unspecified> PMID:10328928
- pnt (pointed): pnt<Δ88> PMID:9232604; pnt<Δ88> PMID:8033206; pnt<Δ88> PMID:8892230; 5 more
- pod1 (pod1 coronin): pod1<Δ96> PMID:12948445
- pros (prospero): pros<A63> PMID:1540176; pros<unspecified> PMID:10328928
- ptc (patched): ptc<unspecified> PMID:10328928
- Reph (Regulator of eph expression): Reph<k08617A> (embryonic stage) PMID:22615969; Reph<1> (embryonic stage) PMID:22615969; Reph<k16918> (embryonic stage) PMID:22615969
- rho (rhomboid): rho<unspecified> PMID:10328928; rho<7M43> PMID:8887317
- ripp (rippchen): ripp<unspecified> PMID:10328928; ripp<unspecified> PMID:12676319
- robo1 (roundabout 1): robo1<1> (embryonic stage) PMID:12040057; robo1<BG01092> PMID:18215236; robo1<6> PMID:8461134; 4 more
- S (Star): S<unspecified> PMID:10328928; S<IIN> PMID:9344536
- sad (shadow): sad<unspecified> PMID:12676319; sad<unspecified> PMID:10328928
- schmalspur (schmalspur): schmalspur<unspecified> PMID:9895324; schmalspur<D1-038> PMID:10328928
- Ser (Serrate): Ser<rev5-5> PMID:2125287
- shd (shade): shd<unspecified> PMID:10328928; shd<unspecified> PMID:12676319
- sim (single-minded): sim<2> PMID:1997208; sim<1>; sim<2> PMID:12015288; 4 more
- siz (schizo): Iqsec<U112> PMID:10328928
- sli (slit): sli<2> PMID:10226006; sli<532> PMID:10226006; sli<unspecified> PMID:10328928; 3 more
- Sos (Son of sevenless): Sos<x122> PMID:1846090
- SoxN (SoxNeuro): SoxN<U6-35> PMID:12183374; SoxN<unspecified> PMID:12183372
- spen (split ends): spen<1> PMID:7646885; spen<AH393> PMID:10959845
- spi (spitz): spi<IIB> PMID:27747439; spi<unspecified> PMID:10328928
- spo (spook): spo<unspecified> PMID:12676319; spo<unspecified> PMID:10328928
- Src42A (Src oncogene at 42A): Src42A<E1> PMID:23283343
- sro (shroud): sro<unspecified> PMID:10328928; sro<unspecified> PMID:12676319
- Stat92E (Signal-transducer and activator of transcription protein at 92E): Stat92E<06346> PMID:14654218
- tgo (tango): tgo<unspecified> PMID:10328928
- toy (twin of eyeless): toy<hdl> PMID:19901536
- ttk (tramtrack): ttk<D2-50> PMID:9199357; ttk<unspecified> PMID:10328928
- tutl (turtle): tutl<ex383> PMID:19686588
- vcg: vcg<1>
- verfilzt: verfilzt<unspecified> PMID:10328928
- vnd (ventral nervous system defective): vnd<6> PMID:11793359; vnd<hs.PM> PMID:11793359
- vvl (ventral veins lacking): vvl<Zm> PMID:7588073; vvl<dfr-E82> PMID:7828848; vvl<dfr-E82>; 3 more
- wg (wingless): wg<unspecified> PMID:9635189; wg<unspecified> PMID:10328928
- Wnt5 (Wnt oncogene analog 5): Wnt5<400> PMID:15282154
- wwy (wrong way): wwy<3> PMID:7646885; wwy<5> PMID:7646885; wwy<6> PMID:7646885; 3 more

Further genes annotated to more specific terms (28):
- exd (extradenticle)
- Trim9 (Tripartite motif containing 9)
- loqs (loquacious)
- spdo (sanpodo)
- Dark (Death-associated APAF1-related killer)
- SCAR (SCAR)
- nerfin-1 (nervous fingers 1)
- robo2 (roundabout 2)
- cas (castor)
- mud (mushroom body defect)
- CadN (Cadherin-N)
- drl (derailed)
- sas (stranded at second)
- ems (empty spiracles)
- Src64B (Src oncogene at 64B)
- HSPC300 (Haematopoietic stem/progenitor cell protein 300)
- gkt (glaikit)
- lz (lozenge)
- vn (vein)
- wrapper (wrapper)
- lab (labial)
- fand (fandango)
- beta-Spec (beta Spectrin)
- hbn (homeobrain)
- hth (homothorax)
- D (Dichaete)
- dock (dreadlocks)
- gsb (gooseberry)
